Organism: Homo sapiens
Source: Enrichr library DisGeNET
Set type: genes associated with a disease
Resource: https://www.disgenet.org

Genes (19):
CD34, COL1A1, ESR1, ESR2, FAS, HSP90B1, IGF1, IGF2, IL1A, IL1B, MMP11, MMP21, MMP23A, MMP23B, NKX2-1, PDGFB, TGFB1, TGFBR2, TP53

Set: Cutaneous Fibrous Histiocytoma
